# 6,7-dimethyl-8-ribityllumazine synthase activity

Organism: Candida tropicalis MYA-3404
Source: Gene Ontology annotations
Aspect: molecular function
Evidence codes: IEA electronic annotation

Catalysis of the reaction: 3,4-dihydroxy-2-butanone-4-phosphate + 5-amino-6-ribitylamino-2,4(1H,3H)-pyrimidinedione = 6,7-dimethyl-8-ribityllumazine + phosphate.

Genes annotated directly (1):
- RIB4 (lumazine synthase): enables, IEA

Identifier: GO:0000906
Parent terms: is a transferase activity, transferring alkyl or aryl (other than methyl) groups
